# PC(14:0/22:0)

Organism: Homo sapiens
Source: Harmonizome dataset HMDB Metabolites of Enzymes
Set type: metabolite
Association: protein-metabolite associations by manual literature curation
Measurement: association by literature curation

Genes (77):
- PLB1 (phospholipase B1)
- PLSCR1 (phospholipid scramblase 1)
- PCYT1B (phosphate cytidylyltransferase 1B, choline)
- ATP11B (ATPase phospholipid transporting 11B (putative))
- ATP8A1 (ATPase phospholipid transporting 8A1)
- PITPNM2 (phosphatidylinositol transfer protein membrane associated 2)
- CHKA (choline kinase alpha)
- LCAT (lecithin-cholesterol acyltransferase)
- SGMS2 (sphingomyelin synthase 2)
- CLC (Charcot-Leyden crystal galectin)
- SCGB1A1 (secretoglobin family 1A member 1)
- PLCD3 (phospholipase C delta 3)
- ATP8A2 (ATPase phospholipid transporting 8A2)
- PLA2G12B (phospholipase A2 group XIIB)
- LPCAT1 (lysophosphatidylcholine acyltransferase 1)
- PLA2G12A (phospholipase A2 group XIIA)
- ATP11C (ATPase phospholipid transporting 11C (ATP11C blood group))
- PLA2G3 (phospholipase A2 group III)
- PLA2G4A (phospholipase A2 group IVA)
- SGMS1 (sphingomyelin synthase 1)
- PLSCR2 (phospholipid scramblase 2)
- PITPNM3 (PITPNM family member 3)
- PLA2G2E (phospholipase A2 group IIE)
- PLD4 (phospholipase D family member 4)
- PITPNA (phosphatidylinositol transfer protein alpha)
- APOA5 (apolipoprotein A5)
- PLA2G2D (phospholipase A2 group IID)
- PLD1 (phospholipase D1)
- PCTP (phosphatidylcholine transfer protein)
- PLA2G15 (phospholipase A2 group XV)
- PLA2G5 (phospholipase A2 group V)
- PLTP (phospholipid transfer protein)
- CHPT1 (choline phosphotransferase 1)
- PNPLA6 (patatin like domain 6, lysophospholipase)
- PITPNM1 (phosphatidylinositol transfer protein membrane associated 1)
- ATP11A (ATPase phospholipid transporting 11A)
- ABCB4 (ATP binding cassette subfamily B member 4)
- PLA2G6 (phospholipase A2 group VI)
- ATP10A (ATPase phospholipid transporting 10A (putative))
- LYPLA1 (lysophospholipase 1)
- PITPNB (phosphatidylinositol transfer protein beta)
- PLA2G1B (phospholipase A2 group IB)
- PTDSS1 (phosphatidylserine synthase 1)
- BDH1 (3-hydroxybutyrate dehydrogenase 1)
- ARFGAP1 (ARF GTPase activating protein 1)
- PLA2G2A (phospholipase A2 group IIA)
- PLA2G2F (phospholipase A2 group IIF)
- PLA2G2C (phospholipase A2 group IIC)
- LPCAT3 (lysophosphatidylcholine acyltransferase 3)
- PLA2G10 (phospholipase A2 group X)
- PEMT (phosphatidylethanolamine N-methyltransferase)
- PLSCR4 (phospholipid scramblase 4)
- LPCAT2 (lysophosphatidylcholine acyltransferase 2)
- PLA2G4C (phospholipase A2 group IVC)
- ATP9A (ATPase phospholipid transporting 9A)
- MOGAT2 (monoacylglycerol O-acyltransferase 2)
- PEBP4 (phosphatidylethanolamine binding protein 4)
- LYPLA2 (lysophospholipase 2)
- LRAT (lecithin retinol acyltransferase)
- PLA2G4F (phospholipase A2 group IVF)
- ATP10B (ATPase phospholipid transporting 10B (putative))
- ATP8B4 (ATPase phospholipid transporting 8B4 (putative))
- ATP10D (ATPase phospholipid transporting 10D (putative))
- PEBP1 (phosphatidylethanolamine binding protein 1)
- PLA2G4B (phospholipase A2 group IVB)
- ATP8B3 (ATPase phospholipid transporting 8B3)
- CEPT1 (choline/ethanolamine phosphotransferase 1)
- PLA2G4D (phospholipase A2 group IVD)
- PCYT1A (phosphate cytidylyltransferase 1A, choline)
- PLSCR5 (phospholipid scramblase family member 5)
- PLA2G4E (phospholipase A2 group IVE)
- PLD3 (phospholipase D family member 3)
- PLSCR3 (phospholipid scramblase 3)
- ATP8B1 (ATPase phospholipid transporting 8B1)
- ATP8B2 (ATPase phospholipid transporting 8B2)
- PLD6 (phospholipase D family member 6)
- PLD2 (phospholipase D2)

Link: http://www.hmdb.ca/metabolites/HMDB07886
